Organism: Danio rerio
Source: Gene Ontology annotations
Aspect: molecular function
Evidence codes: IBA biological aspect of ancestor; IEA electronic annotation; ISS sequence or structural similarity

Genes annotated directly (3):
- agk: enables, IEA; ISS; IBA
- cerk: enables, IEA; IBA
- zgc:158263 (zgc:158263): enables, IEA

GO term: ceramide kinase activity
Catalysis of the reaction: an N-acylsphing-4-enine + ATP = ADP + an N-acylsphing-4-enine 1-phosphate + H+.
Identifier: GO:0001729
Parent terms: is a lipid kinase activity
